Communicating Hydrocephalus
Homo sapiens, Harmonizome dataset DisGeNET Gene-Disease Associations

Link: https://www.disgenet.org/browser/0/1/0/C0009451
Set type: disease
Association: gene-disease associations curated from genetic association studies
Measurement: genetic association by data aggregation from genome-wide association and other genetic association studies

Genes (25):
- DNMT3B (DNA methyltransferase 3 beta)
- SLC2A1 (solute carrier family 2 member 1)
- CRPPA (CDP-L-ribitol pyrophosphorylase A)
- PTPN13 (protein tyrosine phosphatase non-receptor type 13)
- HELLS (helicase, lymphoid specific)
- LAMC2 (laminin subunit gamma 2)
- HYDIN (HYDIN axonemal central pair apparatus protein)
- SIN3A (SIN3 transcription regulator family member A)
- CSF2 (colony stimulating factor 2)
- CDCA7 (cell division cycle associated 7)
- PLAU (plasminogen activator, urokinase)
- CCND2 (cyclin D2)
- CCDC88C (coiled-coil and HOOK domain protein 88C)
- SKI (SKI proto-oncogene)
- NHERF1 (NHERF family PDZ scaffold protein 1)
- MTOR (mechanistic target of rapamycin kinase)
- ZBTB24 (zinc finger and BTB domain containing 24)
- SEC24D (SEC24 homolog D, COPII component)
- P4HB (prolyl 4-hydroxylase subunit beta)
- MPDZ (multiple PDZ domain crumbs cell polarity complex component)
- FBN1 (fibrillin 1)
- DNAI1 (dynein axonemal intermediate chain 1)
- PTEN (phosphatase and tensin homolog)
- IFT122 (intraflagellar transport 122)
- AQP1 (aquaporin 1 (Colton blood group))
